L-lysine catabolic process
Aspergillus nidulans FGSC A4, Gene Ontology annotations

The chemical reactions and pathways resulting in the breakdown of L-lysine.

Identifier: GO:0019477
Synonyms: L-lysine breakdown; L-lysine catabolism; L-lysine degradation
Parent terms: is a amino acid catabolic process; is a proteinogenic amino acid catabolic process
Aspect: biological process
Evidence codes: IEA electronic annotation

Genes annotated directly (2):
- ANIA_02762 (acyl-CoA dehydrogenase): involved in, IEA
- ANIA_03466 (alpha-ketoglutarate dehydrogenase kgdB): involved in, IEA
